GO term: triglyceride metabolic process
Species: Danio rerio
Database: Gene Ontology annotations
Description: The chemical reactions and pathways involving triglyceride, any triester of glycerol. The three fatty acid residues may all be the same or differ in any permutation. Triglycerides are important components of plant oils, animal fats and animal plasma lipoproteins.
Identifier: GO:0006641
Synonyms: triacylglycerol metabolic process; triacylglycerol metabolism; triglyceride metabolism
Parent terms: is a acylglycerol metabolic process
Child terms with annotated genes: triglyceride mobilization (3); triglyceride biosynthetic process (7); triglyceride catabolic process (4)
Aspect: biological process
Evidence codes: IBA biological aspect of ancestor; IMP mutant phenotype

Genes annotated directly (3):
- apoc1 (apolipoprotein C1): involved in, IBA
- gk5 (glycerol kinase 5): involved in, IBA
- slc7a3a (solute carrier family 7 member 3a): acts upstream of or within, IMP PMID:25130427

Further genes annotated to more specific terms (14):
apobb.1 agpat9l gpat3 lplb mogat2 lpin1b lpl2a lipeb lipea dgat2 apobb.2 lpin2 apoba gpam
